Organism: Homo sapiens
Source: Enrichr
Each entry lists genes annotated to a Gene Ontology biological process.

CHRNB2, DRD2, DRD3, HTR1B, RYR1, RYR2, TRPV1 (Response to Alkaloid (GO:0043279))
AGT, NFKB1, PRKCD, RELA, ROCK1, ROCK2, SLC30A10, SMAD3 (Response to Angiotensin (GO:1990776))
ABCB4, ALAS1, DGKQ, FGFR4, GPBAR1, NR1H4, VDR (Response to Bile Acid (GO:1903412))
HCN2, HCN4, PDE2A, PDE3A, RAPGEF2, TLR7 (Response to cGMP (GO:0070305))
CACNA1S, CASQ2, GSTM2, RYR1, RYR2, RYR3, SLC8A1 (Response to Caffeine (GO:0031000))
ABHD6, ACP6, GPAT2, GPD1, GPD2 (Alditol Phosphate Metabolic Process (GO:0052646))
CRIPTO, FZD5, HOXD8, TASOR, TBX3, TBXT (Tripartite Regional Subdivision (GO:0007351))
ABL1, LRRK2, PRKN, SULT1A3, TGM2 (Response to Dopamine (GO:1903350))
CDK5RAP3, HIPK1, LYL1, MFAP5, TEK, TGFBR3, ZFP36L2 (Definitive Hemopoiesis (GO:0060216))
DAG1, LAMA1, LAMB1, LAMC1, LARGE1, MESD (Positive Regulation of Skeletal Muscle Acetylcholine-Gated Channel Clustering (GO:1904395))
ABAT, ALDH1A1, ALDH5A1, GAD1, GAD2, SLC38A1 (GABA Metabolic Process (GO:0009448))
EFHC1, FGF13, HTR6, LHX6, PEX13, RELN (Cerebral Cortex Cell Migration (GO:0021795))
LHCGR, NSMF, PAX8, SLC5A5, TGFBR3, WT1 (Response to Gonadotropin (GO:0034698))
APPL1, APPL2, BCAR1, CRIPTO, HGF, LGMN, NRP1 (Response to Hepatocyte Growth Factor (GO:0035728))
DIAPH1, GABRB1, GABRB2, GABRB3, GABRG2, HRH1 (Cellular Response to Histamine (GO:0071420))
APOA4, DAPK1, GPX3, PRKCD, PRKD1, RNF112, SP1, XRCC1 (Response to Hydroperoxide (GO:0033194))
BRCA1, CDH1, CTNNA1, CTNNB1, JUP (Response to Indole-3-Methanol (GO:0071680))
ATP13A2, CTSA, EEF1A1, EEF1A2, GFAP, PLK3, SNCA, SNRNP70 (Regulation of Chaperone-Mediated Autophagy (GO:1904714))
MAPT, PLSCR1, PPP1CA, PPP2CA, PPP2CB, PPP5C, SLC34A1 (Response to Lead Ion (GO:0010288))
CITED2, DHX37, NR5A1, SOX9, SRY, WT1 (Positive Regulation of Gonad Development (GO:1905941))
CD14, DEFB131A, LBP, MAPK14, RELA, TIRAP, TLR2 (Response to Lipoteichoic Acid (GO:0070391))
ADCY7, CDH1, CDKN1B, IMPA2, SLC13A2, SLC13A5 (Response to Lithium Ion (GO:0010226))
CSF1R, DCSTAMP, FER, PDE1B, PDE2A (Response to Macrophage Colony-Stimulating Factor (GO:0036005))
ADAM9, ATP13A2, D2HGDH, LRRK2, PRKN, SLFN14 (Response to Manganese Ion (GO:0010042))
ADCY6, DRD1, DRD5, GNAS, GNB1, GNG2, NR4A3, TGM2 (Cellular Response to Monoamine Stimulus (GO:0071868))
AMBRA1, ATG14, BECN1, GPS2, SQSTM1 (Response to Mitochondrial Depolarisation (GO:0098780))
ADCY8, DRD2, DRD3, PPP1R9B, PRKCG (Response to Morphine (GO:0043278))
DEFB124, IL6, INAVA, IRAK3, IRF5, RELA (Response to Peptidoglycan (GO:0032494))
AKR1C3, GNAI1, GNAQ, GNAS, PTGER1, PTGER4, TGFBR3 (Response to Prostaglandin (GO:0034694))
AKR1C2, AKR1C3, ANKRD13C, PTGDR, PTGDR2, PTGFR (Response to Prostaglandin D (GO:0071798))
CD22, FKBP1B, INPP5A, ITPR1, PLEK, SLA2, SLC24A4 (Negative Regulation of Calcium-Mediated Signaling (GO:0050849))
DAXX, HNRNPA1, HSF1, MAPK13, ZC3H12A (Response to Sodium Arsenite (GO:1903935))
DPF2, METTL14, MIXL1, MYB, N4BP2L2, PCID2, TCF15, TMSB4X (Negative Regulation of Hematopoietic Progenitor Cell Differentiation (GO:1901533))
BRD8, CTSB, CTSH, CTSL, CTSS, HPN, MED1, THRB (Response to Thyroid Hormone (GO:0097066))
ABL1, CAPN2, PPP2CA, PTK2, PTPN1 (Cellular Response to Oscillatory Fluid Shear Stress (GO:0097704))
ADCY6, SCNN1A, SCNN1B, SCNN1D, SCNN1G (Response to Vasopressin (GO:1904116))
ABRAXAS2, BABAM1, BABAM2, BRCC3, KYNU, SHMT2 (Response to Vitamin B6 (GO:0034516))
CRB2, RORB, RP1, THY1, USH1C (Retinal Cone Cell Development (GO:0046549))
CRB2, RORB, RP1, THY1, USH1C (Retinal Cone Cell Differentiation (GO:0042670))
ALCAM, EPHB1, NRP1, PTPRM, ROBO2, SLIT2, VEGFA (Retinal Ganglion Cell Axon Guidance (GO:0031290))

Collection: GO Biological Process 2026
